Organism: Saccharomyces cerevisiae S288C
Source: Gene Ontology annotations
Aspect: biological process
Evidence codes: IBA biological aspect of ancestor

Genes annotated directly (2):
- GDA1 (guanosine diphosphatase): involved in, IBA
- YND1 (apyrase): involved in, IBA

GO term: ribonucleoside triphosphate catabolic process
The chemical reactions and pathways resulting in the breakdown of a ribonucleoside triphosphate, a compound consisting of a nucleobase linked to a ribose sugar esterified with triphosphate on the sugar.
Identifier: GO:0009203
Synonyms: ribonucleoside triphosphate breakdown; ribonucleoside triphosphate catabolism; ribonucleoside triphosphate degradation
Parent terms: is a nucleoside phosphate catabolic process
